microRNA set: transmembrane transporter activity (GO:0022857)
Species: Mus musculus
Database: miEAA, GO Annotations indirect mature

microRNAs (99):
mmu-miR-706, mmu-miR-743b-3p, mmu-miR-876-5p, mmu-miR-290a-5p, mmu-miR-511-3p, mmu-miR-3089-5p, mmu-miR-339-5p, mmu-miR-1187, mmu-miR-705, mmu-miR-122-5p, mmu-miR-374b-5p, mmu-miR-3097-3p, mmu-miR-363-5p, mmu-miR-466p-5p, mmu-miR-3076-5p, mmu-miR-449b, mmu-miR-7b-5p, mmu-miR-466i-5p, mmu-miR-466l-5p, mmu-miR-449c-5p, mmu-miR-194-5p, mmu-miR-329-3p, mmu-miR-449a-5p, mmu-miR-3077-3p, mmu-miR-486a-5p,
mmu-miR-382-5p, mmu-miR-1946b, mmu-miR-1843a-3p, mmu-miR-3089-3p, mmu-miR-804, mmu-miR-301b-3p, mmu-miR-431-5p, mmu-miR-338-3p, mmu-miR-3961, mmu-miR-136-5p, mmu-miR-466g, mmu-miR-883a-3p, mmu-miR-17-5p, mmu-miR-297c-5p, mmu-miR-709, mmu-miR-677-5p, mmu-miR-3074-5p, mmu-miR-1954, mmu-miR-743a-3p, mmu-miR-34a-5p, mmu-miR-466d-5p, mmu-miR-3106-5p, mmu-miR-19b-3p, mmu-miR-691, mmu-miR-717,
mmu-miR-190a-5p, mmu-miR-30e-5p, mmu-miR-24-3p, mmu-miR-680, mmu-miR-466c-3p, mmu-miR-298-5p, mmu-miR-466p-3p, mmu-miR-3109-3p, mmu-miR-1952, mmu-miR-292a-5p, mmu-miR-139-5p, mmu-miR-667-3p, mmu-miR-340-5p, mmu-miR-466e-5p, mmu-miR-675-3p, mmu-miR-34b-5p, mmu-miR-694, mmu-miR-10a-5p, mmu-miR-370-3p, mmu-miR-34c-5p, mmu-miR-369-3p, mmu-miR-1198-5p, mmu-miR-3102-3p, mmu-miR-181a-5p, mmu-miR-383-5p,
mmu-miR-297a-5p, mmu-miR-703, mmu-miR-362-3p, mmu-miR-541-5p, mmu-miR-466k, mmu-miR-466a-5p, mmu-miR-1199-5p, mmu-miR-669e-5p, mmu-miR-466i-3p, mmu-miR-486b-5p, mmu-miR-350-3p, mmu-miR-1946a, mmu-miR-10b-5p, mmu-miR-3065-5p, mmu-miR-1192, mmu-miR-9-5p, mmu-miR-883b-3p, mmu-let-7b-5p, mmu-miR-802-5p, mmu-miR-1195, mmu-miR-297b-5p, mmu-miR-546, mmu-miR-466b-3p, mmu-miR-495-3p
